RFX1 (regulatory factor X1)
Homo sapiens, ChEA3, ARCHS4 co-expression library

Content: the 300 genes whose expression follows the factor's most closely across public RNA-seq samples

Co-expressed genes (300):
FBRS, RARA, MED25, CSNK1G2, GTF2IP20, RNF44, SBNO2, FMNL1, ACTL7B, REXO1, FAM157A, LRCH4, PCSK4, ZNF865, ARRB2, SF3A2, PRM3, GARIN5B, MAP3K11, CFAP144P1, WAS, RNF151, GOLGA6L7, FAM187B, PHOSPHO1,
CIC, AP2A1, SLC12A9, EVX2, ZNF646, VASP, CCDC188, ZDHHC18, SPI1, FBRSL1, ZC3H18, TBC1D28, NFAM1, H1-7, TXNDC2, GRK2, ZBTB7B, GMIP, EFHD2, MYO1F, PPP1R12C, ABTB1, MBOAT7, GNB2, DCAF15,
TMEM191C, AKNA, GOLGA6L2, NPIPB4, GOLGA6B, KMT2B, GARIN3, PRR12, SPATA31A1, WDTC1, GNAI2, ARAP1, TMEM259, RIN3, PRR30, GOLGA6L10, RERE, NADK, ZYX, ARHGEF1, HOMER2P2, NBEAL2, SPPL2C, DNAJB8, CCDC9,
DNM2, TBC1D3B, SPATA31C2, TGFB1, SIPA1, GPSM3, SF1, ATP6V0C, KIF2B, RASGRP4, CSK, CAMTA2, PHF1, CCDC185, SPATA3, SHKBP1, ATG16L2, ZNF467, ABCA7, ZNF628, CCDC88B, GOLGA6D, SPATA31F1, GOLGA6L3P, UBL4B,
SAP25, GARIN6, ARHGAP45, PITPNM1, R3HDM4, TBC1D3P2, ADAM8, YPEL3, TNRC18, MIDN, ADGRE5, CEACAM3, CXCR1, CLASRP, GRK6, GOLGA2P6, ZMIZ2, LENG8, TCIRG1, MARK2, MOB3A, SH3BP1, GLT1D1, PPP6R1, FPR1,
ICAM3, SPATA31D5P, GOLGA6L22, TMEM191A, GTF2IP12, SRRM5, GARIN4, CORO1A, GOLGA6L5P, FRAT1, PPP1R18, LILRB3, OGFR, GOLGA6C, MMP25, ERF, PACS1, MBD6, ZMYND15, RAB43, LRRC25, UBALD1, XPO6, DHX34, LSP1,
ACTRT2, PKN1, MROH5, SPATA31D1, LRP10, CXCR2, FCN1, ADGRG3, DOK3, AP5B1, ARHGAP4, UBALD2, GARIN1B, CFP, SECTM1, RAVER1, SLC25A1P3, TBC1D3G, PRKD2, CYTH4, KLF16, DNAJC4, MGRN1, SIGLEC5, TRIM42,
TNFRSF10C, LMNTD2, HDAC10, CSF3R, CABS1, LILRA2, GOLGA6L6, FAM193B, PFN3, KLF2, STPG3, ARHGAP27, CSNK1D, TYK2, NCF1C, CRTC2, PBX2, TBC1D3P1, C5AR1, HLA-C, PXN, SORBS3, ZNF787, UNC13D, TPPP2,
FGD3, EPN1, SPATA31A3, NCF1, HLA-B, SPATA31C1, STK40, TSSK2, STK11, GARIN2, MAP2K2, HOMER2P1, HCK, STAT6, CAPN15, UBQLN3, PGAP6, TNP1, GOLGA6L17P, RXRA, SPATA32, RNF166, MAP2K7, ATG2A, ABHD17A,
MED15, SMAP2, GIGYF1, FGR, IFITM2, TEPSIN, CCDC54, PLCB2, ULK1, ALOX5, IMPDH1, DUSP21, SCAF1, ARHGAP30, SPATA31D3, NRARP, NPIPB6, FRAT2, FFAR2, STRN4, PRM2, ST6GALNAC2, PNPLA6, TESK1, PPP1R9B,
NCF1B, EHBP1L1, ADAM6, DPEP2, TFEB, ANKRD13D, MRTFA, SYMPK, SF3A1, TBC1D3F, GAK, RAB11B, LMF2, OSCAR, PHC2, LIMD2, KDM6B, PTPN23, RPL28, CDK11B, OR2H1, BTBD2, ADGRE3, NCOR2, PIK3CD,
HLA-F, ANKRD30BP3, MYO9B, SH3BP2, PSD4, RGS14, MLLT1, INTS1, ODF1, KDM4B, LFNG, NCF4, CCDC63, MAP7D1, CTDNEP1, CYBA, SMCP, EML3, TLE3, TTC7A, FAM78A, ANAPC2, HRH2, CARM1, GSK3A
